Organism: Dictyostelium discoideum
Source: Gene Ontology annotations
Aspect: biological process
Evidence codes: IBA biological aspect of ancestor

Genes annotated directly (3):
- DDB_G0276259 (hypothetical protein): involved in, IBA
- DDB_G0275297 (hypothetical protein): involved in, IBA
- DDB_G0291107 (hypothetical protein): involved in, IBA

GO term: intracellular amino acid homeostasis
A homeostatic process involved in the maintenance of a steady state level of amino acids within a cell.
Identifier: GO:0080144
Synonyms: cellular amino acid homeostasis
Parent terms: is a intracellular chemical homeostasis
